Set: epimastigote
Species: Homo sapiens
Database: Harmonizome dataset TISSUES Text-mining Tissue Protein Expression Evidence Scores
Description: Any of the bodies representing the morphologic (crithidial) stage in the life cycle of certain trypanosomatid protozoa resembling the typical adult form of members of the genus Crithidia, in which the kinetoplast and basal body are located anterior to the central vesicular nucleus of the slender elongate cell and the flagellum is attached to the body up to the anterior end by a short undulating membrane before becoming free-flowing. (BRENDA Tissue and Enzyme Source Ontology, BTO_0000409)
Set type: tissue
Association: protein-tissue associations from automated text-mining of biomedical literature
Measurement: association by text-mining

Genes (165):
DGKQ, FDFT1, ENTPD2, GALP, TCN2, DECR1, ME3, NDUFA5, ZNF692, ME2, DNAH8, ME1, GNPDA1, CHN2, SLC2A4RG, DGKA, CSHL1, PSME4, HEBP2, GPLD1, RAB32, CHM, LAP3, RAB5A, UGGT1,
SQLE, EEF1B2, TAT, TF, UMPS, PARG, ALB, LMLN, RPAP3, SHMT2, FBF1, PLBD2, IDH2, SNRNP200, TDP1, CALR, SELENOI, CTSL, ACP3, SRPX2, ENGASE, PRKCI, SERPINA4, ALAS1, SPAG1,
PFKM, SHMT1, NT5E, GPR148, RBM15, FOXRED1, CAT, MGAM, C2, LGALS13, FDPS, PLCB4, H2AC20, H2AC19, H2AC18, YJU2B, CSN1S1, C3, ZNF224, CAMK2B, MAN2B1, FECH, SNAP91, CRK, AFM,
VAMP1, GLUD2, STIP1, MDH1, PTAFR, FTL, FTH1, FUS, UPRT, CD79A, TUBB, PTPRD, PTS, PTPN12, FCN2, NID1, SNORA29, PIK3C3, ANK2, GPR135, A2M, TCN1, SERPINB6, LY6E, TOP1,
PI3, ADCY4, IGLL5, PLCB1, CTSS, GLUD1, ADCY7, IL4I1, UPP1, ADCY5, PTPN11, ACP2, GDA, CAMK2G, CA1, ADCY1, ADCY9, ADCY3, TIMELESS, MRC1, DHODH, BCO1, TP53INP1, GPR176, NHERF2,
LPO, CAST, PLEK, AKR1A1, LMNA, PHF12, FLOT1, BPGM, POR, HSP90AA1, ATP12A, ADCY10, ATP4A, LMAN1, PGD, LMX1B, G6PC1, HMGCR, ADCY8, NMT1, DHX9, RPL27, ADCY6, G6PD, CAPNS1,
PEPD, EIF3A, PYCR1, CSNK2A1, IFNGR1, IMMT, DNM2, SDHB, ADSL, MBL2, EFNA5, CSNK2B, DHDH, PRODH, PIWIL1
